# GM1 gangliosidosis

Organism: Homo sapiens
Source: GenCC gene-disease validity submissions

Genes (1):
- GLB1 (galactosidase beta 1): definitive (autosomal recessive, ClinGen) PMID:9063740 PMID:15944348; definitive (autosomal recessive, Myriad Women's Health); strong (autosomal recessive, PanelApp Australia) PMID:24156116

Identifier: MONDO:0018149
